Streptomyces sp. SPB78: curated Gene Ontology annotations
Source: UniProt-GOA
Evidence codes: IDA direct assay

magnesium ion binding (molecular function, GO:0000287)
- SSLG_02014 (D-galactonate dehydratase family member SSLG_02014): enables, IDA PMID:24697546

mannonate dehydratase activity (molecular function, GO:0008927)
- SSLG_02014: enables, IDA PMID:24697546

carbohydrate catabolic process (biological process, GO:0016052)
- SSLG_02014: involved in, IDA PMID:24697546
